# RMND1

Organism: Homo sapiens
Source: miEAA, miRTarBase mature

microRNAs (31):
hsa-miR-302e, hsa-miR-302a-3p, hsa-miR-512-3p, hsa-miR-6504-3p, hsa-miR-4731-5p, hsa-miR-619-5p, hsa-miR-4438, hsa-miR-20b-5p, hsa-miR-6506-5p, hsa-miR-93-5p, hsa-miR-302b-3p, hsa-miR-6806-5p, hsa-miR-5089-5p, hsa-miR-519d-3p, hsa-miR-520e-3p, hsa-miR-373-3p, hsa-miR-106b-5p, hsa-miR-106a-5p, hsa-miR-520b-3p, hsa-miR-302d-3p, hsa-miR-520c-3p, hsa-miR-20a-5p, hsa-miR-520a-3p, hsa-miR-302c-3p, hsa-miR-520d-3p,
hsa-miR-372-3p, hsa-miR-5589-5p, hsa-miR-17-5p, hsa-miR-526b-3p, hsa-miR-1827, hsa-miR-7151-3p
